spermatogenic failure 5
Homo sapiens, Rat Genome Database disease ontology annotations

A spermatogenic failure that is characterized by autosomal recessive inheritance of large-headed, multiflagellar, polyploid spermatozoa that has material basis in mutation in the AURKC gene on chromosome 19q13.

Identifier: DOID:0070183
Synonyms: Infertility associated with multi-tailed spermatozoa and excessive deoxyribonucleic acid; infertility associated with multi-tailed spermatozoa and excessive DNA; infertility associated with multitailed spermatozoa and excessive DNA; macrocephalic sperm head syndrome; male infertility due to macrozoospermia; male infertility with large-headed, multiflagellar, polyploid spermatozoa
Parent terms: is a autosomal recessive disease; is a spermatogenic failure
Evidence codes: EXP inferred from experiment; IAGP association of genotype and phenotype

Genes annotated directly (9):
- TP63 (tumor protein p63): IAGP from ClinVar PMID:25741868
- CHD7 (chromodomain helicase DNA binding protein 7): IAGP from ClinVar PMID:23533228
- KMT2D (lysine methyltransferase 2D): IAGP from ClinVar PMID:25741868
- DHX37 (DEAH-box helicase 37): IAGP from ClinVar PMID:25741868
- PROK2 (prokineticin 2): IAGP from ClinVar PMID:25741868
- DYRK1A (dual specificity tyrosine phosphorylation regulated kinase 1A): IAGP from ClinVar PMID:25741868
- AURKC (aurora kinase C): EXP from CTD; IAGP from ClinVar; IAGP from OMIM; 4 more
- TTC29 (tetratricopeptide repeat domain 29): IAGP from ClinVar PMID:25741868
- DNHD1 (dynein heavy chain domain 1): IAGP from ClinVar PMID:25741868
